Relations of Homo sapiens TRMT112 in MSigDB transcription factor motif sets, through Pathway Commons

TRMT112 has its expression controlled by ATP12A; CDX2; EBF2; ELK1; FOXA1; FOXF2; FOXM1; GABPA; GABPB1; GABPB2; GATA1; IRF1; IRF2; IRF8; MAZ; MEF2A; ONECUT1; PAX4; POU1F1; POU3F1; TP53; ZIC1.